Organism: Rattus norvegicus
Source: Gene Ontology annotations
Aspect: biological process
Evidence codes: IEA electronic annotation; IMP mutant phenotype; ISO sequence orthology; ISS sequence or structural similarity

Genes annotated directly (8):
- Yap1 (Yes1 associated transcriptional regulator): involved in, ISS
- Chek1 (checkpoint kinase 1): involved in, IMP PMID:11278490; IEA; ISO
- Cep63 (centrosomal protein 63): involved in, ISS
- Atad5 (ATPase family, AAA domain containing 5): acts upstream of or within, ISO
- Chek2 (checkpoint kinase 2): acts upstream of or within, ISO | involved in, ISO
- Cry1 (cryptochrome circadian regulator 1): involved in, ISS; ISO
- Abl1 (ABL proto-oncogene 1, non-receptor tyrosine kinase): involved in, IEA; ISO
- Casp9 (caspase 9): involved in, IEA; ISO

Genes annotated directly: involved in, ISO (9):
Mapk14, Mapk3, Gadd45a, Wnt1, Grb2, Rnf8, Fbxo31, Atm, Rbx1

Further genes annotated to more specific terms (147):
- Abraxas1 (abraxas 1, BRCA1 A complex subunit)
- Acer2 (alkaline ceramidase 2)
- Atf2 (activating transcription factor 2)
- Atr (ATR checkpoint kinase)
- Atrip (ATR interacting protein)
- Atrx (ATRX, chromatin remodeler)
- Babam1 (BRISC and BRCA1 A complex member 1)
- Babam2 (BRISC and BRCA1 A complex member 2)
- Batf (basic leucine zipper ATF-like transcription factor)
- Bcl3 (BCL3, transcription coactivator)
- Blm (BLM RecQ like helicase)
- Brca1 (BRCA1, DNA repair associated)
- Brca2 (BRCA2, DNA repair associated)
- Brcc3 (BRCA1/BRCA2-containing complex subunit 3)
- Brcc3dc (BRCA1/BRCA2-containing complex, subunit 3, domain containing)
- Brsk1 (BR serine/threonine kinase 1)
- Brsk2 (BR serine/threonine kinase 2)
- C1h10orf90 (similar to human chromosome 10 open reading frame 90)
- Cables2 (Cdk5 and Abl enzyme substrate 2)
- Casp2 (caspase 2)
- Ccnd1 (cyclin D1)
- Ccng1 (cyclin G1)
- Cdc14b (cell division cycle 14B)
- Cdc5l (cell division cycle 5-like)
- Cdk1 (cyclin-dependent kinase 1)
- Cdk5rap3 (CDK5 regulatory subunit associated protein 3)
- Cdkn1a (cyclin-dependent kinase inhibitor 1A)
- Clock (clock circadian regulator)
- Clspn (claspin)
- Cradd (CARD and death domain containing adaptor protein)
- Creb3l1 (cAMP responsive element binding protein 3-like 1)
- Dgkz (diacylglycerol kinase zeta)
- Donson (DNA replication fork stabilization factor DONSON)
- Dot1l (DOT1 like histone lysine methyltransferase)
- Dtl (denticleless E3 ubiquitin protein ligase adapter)
- Dtx3l (deltex E3 ubiquitin ligase 3L)
- E2f1 (E2F transcription factor 1)
- E2f7 (E2F transcription factor 7)
- Eif2ak4 (eukaryotic translation initiation factor 2 alpha kinase 4)
- Eme1 (essential meiotic structure-specific endonuclease 1)
- Eme2 (essential meiotic structure-specific endonuclease subunit 2)
- Ercc6 (ERCC excision repair 6, chromatin remodeling factor)
- Fancd2 (FA complementation group D2)
- Foxm1 (forkhead box M1)
- Foxn3 (forkhead box N3)
- Foxo3 (forkhead box O3)
- Foxo4 (forkhead box O4)
- Fzr1 (fizzy and cell division cycle 20 related 1)
- Gigyf2 (GRB10 interacting GYF protein 2)
- Gnb1l (G protein subunit beta 1 like)
- H2ac1 (H2A clustered histone 1)
- H2ac10 (H2A clustered histone 10)
- H2ac12 (H2A clustered histone 12)
- H2ac18 (H2A clustered histone 18)
- H2ac20 (H2A clustered histone 20)
- H2ac21 (H2A clustered histone 21)
- H2ac23 (H2A clustered histone 23)
- H2ac25 (H2A clustered histone 25)
- H2ac4 (H2A clustered histone 4)
- H2aj (H2A.J histone)
- H2ax (H2A.X variant histone)
- Hinfp (histone H4 transcription factor)
- Hipk2 (homeodomain interacting protein kinase 2)
- Hist1h2ac (histone cluster 1 H2A family member C)
- Hist1h2af (histone cluster 1 H2A family member F)
- Hist1h2ah (histone cluster 1 H2A family member H)
- Hist1h2ai (histone cluster 1, H2ai)
- hist1h2ail2 (histone cluster 1, H2ai-like2)
- Hist1h2al1 (histone cluster 1 H2A family like 1)
- Hist1h2an (histone cluster 1, H2an)
- Hist2h2aa2 (histone cluster 2 H2A family member A2)
- Hus1 (HUS1 checkpoint clamp component)
- Ier3 (immediate early response 3)
- Ints7 (integrator complex subunit 7)
- Kat5 (lysine acetyltransferase 5)
- LOC100910554 (histone H2A type 1-like)
- Lyn (LYN proto-oncogene, Src family tyrosine kinase)
- Mad2l2 (mitotic arrest deficient 2 like 2)
- Map3k20 (mitogen-activated protein kinase kinase kinase 20)
- Mbd4 (methyl-CpG binding domain 4 DNA glycosylase)
- Mbtps1 (membrane-bound transcription factor peptidase, site 1)
- Mbtps2 (membrane-bound transcription factor peptidase, site 2)
- Mdm2 (MDM2 proto-oncogene)
- Mdm4 (MDM4 regulator of p53)
- Mif (macrophage migration inhibitory factor)
- Mre11 (MRE11 double strand break repair nuclease)
- Mrnip (MRN complex interacting protein)
- Msh2 (mutS homolog 2)
- Muc1 (mucin 1, cell surface associated)
- Mus81 (MUS81 structure-specific endonuclease subunit)
- Myo6 (myosin VI)
- Nbn (nibrin)
- Ndrg1 (N-myc downstream regulated 1)
- Ndufs6 (NADH:ubiquinone oxidoreductase subunit S6)
- Nek11 (NIMA-related kinase 11)
- Nop53 (NOP53 ribosome biogenesis factor)
- Parp9 (poly (ADP-ribose) polymerase family, member 9)
- Paxip1 (PAX interacting protein 1)
- Pcbp4 (poly(rC) binding protein 4)
- Pidd1 (p53-induced death domain protein 1)
- Plk1 (polo-like kinase 1)
- Pml (PML nuclear body scaffold)
- Ppm1d (protein phosphatase, Mg2+/Mn2+ dependent, 1D)
- Ppp2r5c (protein phosphatase 2, regulatory subunit B', gamma)
- Prap1 (proline-rich acidic protein 1)
- Prkdc (protein kinase, DNA-activated, catalytic subunit)
- Prpf19 (pre-mRNA processing factor 19)
- Ptpn11 (protein tyrosine phosphatase, non-receptor type 11)
- Rad1 (RAD1 checkpoint DNA exonuclease)
- Rad17 (RAD17 checkpoint clamp loader component)
- Rad9a (RAD9 checkpoint clamp component A)
- Rad9b (RAD9 checkpoint clamp component B)
- Rbm38 (RNA binding motif protein 38)
- Rfwd3 (ring finger and WD repeat domain 3)
- Rhno1 (RAD9-HUS1-RAD1 interacting nuclear orphan 1)
- Rint1 (RAD50 interactor 1)
- Rpa2 (replication protein A2)
- Rpl26 (ribosomal protein L26)
- Rps27l (ribosomal protein S27-like)
- Rps6ka6 (ribosomal protein S6 kinase A6)
- Sde2 (spliceosome associated SDE2)
- Sesn2 (sestrin 2)
- Slc39a13 (solute carrier family 39 member 13)
- Slc39a7 (solute carrier family 39 member 7)
- Sp100 (SP100 nuclear body protein)
- Stk38 (serine/threonine kinase 38)
- Syf2 (SYF2 pre-mRNA-splicing factor)
- Taok1 (TAO kinase 1)
- Taok2 (TAO kinase 2)
- Taok3 (TAO kinase 3)
- Tfap4 (transcription factor AP-4)
- Timeless (timeless circadian regulator)
- Tipin (timeless interacting protein)
- Tiprl (TOR signaling pathway regulator)
- Topbp1 (DNA topoisomerase II binding protein 1)
- Tp53 (tumor protein p53)
- Trex1 (three prime repair exonuclease 1)
- Triap1 (TP53 regulated inhibitor of apoptosis 1)
- Trim39 (tripartite motif-containing 39)
- Tsnax (translin-associated factor X)
- Ufl1 (Ufm1-specific ligase 1)
- Uimc1 (ubiquitin interaction motif containing 1)
- Usp10 (ubiquitin specific peptidase 10)
- Usp28 (ubiquitin specific peptidase 28)
- Wac (WW domain containing adaptor with coiled-coil)
- Xpc (XPC complex subunit, DNA damage recognition and repair factor)
- Zfp830 (zinc finger protein 830)

GO term: signal transduction in response to DNA damage
A cascade of processes induced by the detection of DNA damage within a cell.
Identifier: GO:0042770
Synonyms: DNA damage response, signal transduction; response to DNA damage stimulus by intracellular signaling cascade
Parent terms: is a DNA damage response; is a intracellular signal transduction
Child terms with annotated genes: DNA damage checkpoint signaling (117); DNA damage response, signal transduction by p53 class mediator (41); DNA damage response, signal transduction resulting in transcription (1)
